microRNA set: positive regulation of receptor signaling pathway via STAT (GO:1904894)
Species: Mus musculus
Database: miEAA, GO Annotations indirect mature

microRNAs (12):
mmu-let-7i-5p, mmu-miR-130b-3p, mmu-miR-142a-3p, mmu-miR-146a-5p, mmu-miR-181b-5p, mmu-miR-223-3p, mmu-miR-23a-3p, mmu-miR-29b-2-5p, mmu-miR-410-5p, mmu-miR-541-5p, mmu-miR-758-3p, mmu-miR-98-5p
